prostaglandin-E synthase activity
Gallus gallus, Gene Ontology annotations

Catalysis of the reaction: prostaglandin H(2) = prostaglandin E(2).

Identifier: GO:0050220
Parent terms: is a intramolecular oxidoreductase activity
Aspect: molecular function
Evidence codes: IBA biological aspect of ancestor; IEA electronic annotation; ISS sequence or structural similarity

Genes annotated directly (3):
- PTGES2 (prostaglandin E synthase 2): enables, IEA; IBA
- PTGES (prostaglandin E synthase): enables, IEA
- PTGES3 (prostaglandin E synthase 3): enables, IEA; IBA; ISS
